lysosome organization
Danio rerio, ZFIN single-gene phenotypes, by affected structure or process

A process that is carried out at the cellular level which results in the assembly, arrangement of constituent parts, or disassembly of a lysosome. A lysosome is a cytoplasmic, membrane-bounded organelle that is found in most animal cells and that contains a variety of hydrolases.

Identifier: GO:0007040
Synonyms: lysosome organisation
Parent terms: is a lytic vacuole organization
Child terms with annotated genes: phagolysosome assembly (2)
Aspect: biological process

Genes whose perturbation gives this phenotype (3):
- myo5b (myosin VB): (increased occurrence) myo5b<tt221/tt221> ZDB-PUB-210928-19; (increased occurrence) myo5b<t30835/t30835> ZDB-PUB-210928-19; (increased occurrence) myo5b<t30834/t30834> ZDB-PUB-210928-19
- rhs: (increased occurrence) rhs<t30505/t30505> ZDB-PUB-210928-19
- vps16 (VPS16 core subunit of CORVET and HOPS complexes): (disrupted) AB + CRISPR1-vps16 ZDB-PUB-210504-13

Further genes annotated to more specific terms (2):
vps39, atp6v0a1a
